aldehyde oxygenase (deformylating) activity
Arabidopsis thaliana, Gene Ontology annotations

Catalysis of the reaction: a long-chain fatty aldehyde + H+ + 2 NADPH + O2 = a long-chain alkane + formate + H2O + 2 NADP+.

Identifier: GO:0071771
Synonyms: aldehyde decarbonylase activity; decarbonylase activity
Parent terms: is a carbon-carbon lyase activity
Aspect: molecular function
Evidence codes: EXP inferred from experiment; IEA electronic annotation; ISS sequence or structural similarity

Genes annotated directly (2):
- CER3 (Fatty acid hydroxylase superfamily): enables, IEA; ISS
- CER1 (Fatty acid hydroxylase superfamily): enables, EXP PMID:21386033; EXP PMID:22773744; IEA
